Pathway: Xanthinuria Type I
Species: Rattus norvegicus
Database: SMPDB, Enrichment Map gene sets
Identifier: SMP0000512
Note: members projected from human orthologs

Genes (34):
- Gmps (guanosine monophosphate synthase)
- Guk1 (guanylate kinase 1)
- Prps1l1 (phosphoribosyl pyrophosphate synthetase 1-like 1)
- Nudt5 (nudix hydrolase 5)
- Adss2 (adenylosuccinate synthase 2)
- Gucy1b1 (guanylate cyclase 1 soluble subunit beta 1)
- Impdh1 (inosine monophosphate dehydrogenase 1)
- Nudt2 (nudix hydrolase 2)
- Pnp (purine nucleoside phosphorylase)
- Xdh (xanthine dehydrogenase)
- Itpa (inosine triphosphatase)
- Pde10a (phosphodiesterase 10A)
- Gmpr (guanosine monophosphate reductase)
- Dguok (deoxyguanosine kinase)
- Atic (5-aminoimidazole-4-carboxamide ribonucleotide formyltransferase/IMP cyclohydrolase)
- Pfas (phosphoribosylformylglycinamidine synthase)
- Txn1 (thioredoxin 1)
- Atad1 (ATPase family, AAA domain containing 1)
- Ppat (phosphoribosyl pyrophosphate amidotransferase)
- Gucy1a2 (guanylate cyclase 1 soluble subunit alpha 2)
- Entpd8 (ectonucleoside triphosphate diphosphohydrolase 8)
- Ada (adenosine deaminase)
- Rrm2 (ribonucleotide reductase regulatory subunit M2)
- Pde4d (phosphodiesterase 4D)
- Gart (phosphoribosylglycinamide formyltransferase, phosphoribosylglycinamide synthetase, phosphoribosylaminoimidazole synthetase)
- Paics (phosphoribosylaminoimidazole carboxylase and phosphoribosylaminoimidazolesuccinocarboxamide synthase)
- Aprt (adenine phosphoribosyl transferase)
- Adsl (adenylosuccinate lyase)
- Entpd5 (ectonucleoside triphosphate diphosphohydrolase 5)
- Gda (guanine deaminase)
- Hprt1 (hypoxanthine phosphoribosyltransferase 1)
- Ampd1 (adenosine monophosphate deaminase 1)
- Nme6 (NME/NM23 nucleoside diphosphate kinase 6)
- Adcy2 (adenylate cyclase 2)
